Transcription factor: NKX2-8 (NK2 homeobox 8)
Species: Homo sapiens
Database: ChEA3 tissue library, pancreas
Content: genes co-expressed with the factor in samples of this tissue

Co-expressed genes (300):
LRFN1, PLK1, CDCA4, GFY, DLX2, ZIC2, GRHPR, ALKAL1, DPF1, PITX3, ASS1P11, FSCN1, KCNJ5-AS1, DLK2, MCM2, MRPL12, FANCE, SARS2, CDC25A, FANCG, TUBA1B, SUV39H1, U2AF2, RP11-145E5.5, OSR2,
POM121L2, RNASEH2A, ZIC5, FARSA, RRS1, OTX1, RACGAP1, VAX1, CRIM1, TBX1, CDC20, RNF26, IPO4, ZBTB5, EIF4G1, CDCA5, ALYREF, CTPS1, HMX2, ANKRD20A10P, NLE1, PRMT5, NETO2, RRP9, MICB,
FOXD3, ESX1, DLX4, LLNLR-304A6.2, POC1A, ADISSP, CIMAP1D, H2AX, FAM43B, DPF2, TEX15, BYSL, PTDSS1, PA2G4, MYBL2, KCNQ5, AKT2, HOXC10, SPAG5, POFUT1, CFL1, TSSK5P, PRRT4, MRPS12, UNG,
POLR1E, HOXB7, SLC35F2, DDX43, H3P4, RP1-302G2.5, FBXO17, TK1, SRM, PRR35, TIMELESS, KIFC1, POLA2, FKBP1A, MTA2, NOL6, NCAPD3, ENO1, RP11-126O22.10, PGAM1, KIF24, TIMM50, EPB41L2, TPX2, ESPL1,
HS3ST6, PPP2R5D, DDIAS, HASPIN, CRYAA, TEDC2, CSPG5, NUP210, GNG13, BIRC5, LRRC46, MRPL49, GAPDH, PUF60, DNAJA3, STIP1, HMX3, NCAPH, RUMY2, RP1-85D24.1, MCM4, ETV5, MELK, GRWD1, SMIM45,
CENPO, SH2D5, MRGBP, DOLPP1, MCM5, HMGA1, CD109, ARMC6, PRKDC, NSUN2, HAPLN3, MAP3K14, CATSPERZ, AFAP1, SPMAP2, SUPT5H, FOXK2, TRIP13, ZNF695, NXN, CCNF, ERAL1, RUVBL2, GAREM2, ARHGAP19,
B4GALNT1, KIF22, IMP4, CBL, WDR62, RPL41P2, MED29, ALX1, TUBB8P7, SMYD5, ARHGAP29, CAD, HOXC11, HS1BP3, PES1, UBE2M, DPP3, E2F7, NKX2-1, CDC25B, DPH2, TNNT1, CYP4F22, ELK1, CCNE1,
KIF17, EPOP, EMD, TSPAN4, RBM24, FJX1, POLR1A, KPNB1, NACC1, CABYR, RP11-381E24.4, KIF25, ISOC2, HNRNPL, NF2, VARS1, FAM53A, FASTKD4, GINS1, GTSE1, NEMP1, CIB2, DHX37, CEND1, FOXO1B,
SLC4A7, PSMD2, NOC2L, C1QTNF12, RAD51, CCDC86, NAT10, PEDS1, TM4SF19, PPP1CA, PRAME, LMNB2, RUMY4, TRIM6, TRAIP, CYC1, TYMS, GDF1, MTHFD1, RP11-126O22.1, KHSRPP1, GBX2, GSC2, HTR1B, NEUROG2,
CDCA7L, RP11-126O22.8, ST3GAL4, IFRD2, TWNK, RP11-686D22.3, RPL8, RP11-250H24.2, RGS20, RPUSD4, YIF1B, BRME1, PDGFB, HSF2BP, SAMD4B, RP11-438P9.1, CD70, CENPI, ENHO, ANLN, BARX1, KIF2C, KIF23, RP11-23J9.7, PAF1,
RP11-34P1.2, RITA1, MYPN, WRAP53, HAS3, TOMM40, RP11-126O22.11, OPRL1, ALDOA, BNIP3P11, UBASH3B, HM13, MAMSTR, TUBA1C, RP11-45M22.4, CAVIN1, GRHL3, PSRC1, CEP72, TACC3, INCENP, RAD54L, EARS2, BCL2L12, HROB,
SLC25A22, KREMEN2, CDC7, ST6GALNAC4, RGS9BP, WDR46, EIF5A, TUBB4B, CDT1, ALOXE3, SLC10A4, ASXL1, XXBAC-BPG246D15.9, SSRP1, ENTR1, DLX3, OOEP, DSCC1, HOXC6, RAET1G, NABP2, RP11-146E13.5, DCPS, SACK1D, NAA10
